Organism: Mus musculus
Source: RegNetwork

Targets (7):
Sirt1, Eya1, Hes5, Dll1, Ascl1, Tcf3, Olig2

Regulator: Neurog2 (neurogenin 2)
